Organism: Homo sapiens
Source: ChEA3 tissue library, cervix
Content: genes co-expressed with the factor in samples of this tissue

Co-expressed genes (300):
DLX4, DNAAF3, RGL3, LMO7, C1orf226, GNMT, HSD17B1P1, STRCP1, ZDHHC11, ANKRD34A, PPFIA4, TNNI3, ACSF2, RP11-435I10.3, MXI1, SEZ6L2, ABCC2, DCST2, RP11-565P22.6, C4BPB, KDM3A, MSLN, ZNF395, SNX33, KRTAP5-1,
HPS3, BMP6, HEY1, CD55, RP11-381E24.1, CC2D1A, RP11-156P1.2, KIF21B, KCND1, LOXL2, FCHO1, CLDN9, MATK, AC000095.9, NFRKB, MYO1A, AC006449.1, AC006449.2, SPATA46, IQCE, TSSK3, RP11-22B23.2, RUSF1, PAGE2B, MCRIP2P1,
GDA, FAM13A, CFB, RP13-128O4.3, PRRT1, CA9, CCN5, RP11-694I15.7, MTND3P22, PAPSS2, ZDHHC9, GAA, COQ8A, PFKFB4, SEMA3B, ZNF609, HSD3B7, TNFRSF11A, SERPINB6, CD19, RP11-242D8.3, BORCS8-MEF2B, ALDOC, RASGEF1C, SMARCC2,
TMEM37, RP13-104F24.3, RNF208, ADARB1, RNF216, RAB40C, FOLR1, AC016717.1, FRS3, TNNT1, ARID3C, PRKCG, SUMO2P19, ALAS2, GPRC5A, PARP3, ASIC3, LPAR2, AC004383.3, ANO8, PAQR6, ANKRD13B, SFXN3, TMEM94, C1QL1,
FAM167B, ITPR3, ZMYM3, CPNE9, NTS, ARPC4-TTLL3, TRAFD1, PABIR2, KLC4, CRTC2, RP4-740C4.5, RPL36AP43, MED12, PRSS21, ZG16B, NOL3, TBC1D3L, TMEM221, INPPL1, PODXL, SLC5A10, PTPRH, CDPF1, CTD-2318O12.1, ADM,
MTCO3P39, TBC1D3D, ANKHD1-EIF4EBP3, ARRDC2, SETD1A, AC005943.2, UBQLN4, GRB10, SIN3B, LTBR, DUSP5P1, RPUSD3, ABHD14B, FBXL16, UCN, SH3GL1P3, GUCY2EP, RP11-537E18.1, DUSP16, CDK18, ABCC3, CSPG5, TNFRSF1A, FA2H, LRP5,
C13orf42, WASH7P, ZSWIM5, CTSA, KCNAB2, CMTM1, SYDE1, BCOR, HYI, BCKDK, ABHD17C, CRTAP, LGALS3BP, LIMCH1, ANKZF1, HOXC9, RP11-216L13.17, IGLJCOR18, HMG20B, SGK2, ATN1, CRELD1, CYP2F2P, EIF1P4, NAA80,
CXCR4, GRK5, PSORS1C2, CFAP96, RP11-551L14.7, RNF44, ALG1L6P, BCL6, HCN3, CHAD, EEF2, ANGPTL4, ZBTB12, GDI1, HAPLN2, NCKIPSD, CNN2P9, HLA-U, SSTR5, GIT1, HOXB5, GCNT2, FOXC1, YJEFN3, OSBP2,
USP21, TMPRSS3, FAM229A, KMT5C, MTCO1P1, HOXC10, SCML2P1, FGF17, ANKRD24, RP5-1087E8.2, FAAHP1, TBC1D3P5, RPL13AP20, RP11-5A19.5, MEF2B, BANF1P2, CREB3L3, ZNF358, GRIN2D, CACNG6, FOXF2, GALNS, CCER2, RP11-326L17.1, PIGT,
CLK2, SOX13, SLC6A16, SIM2, FBN3, SLC41A1, PTPRR, CLU, GAGE2E, MST1R, AC005154.8, LLNLR-304A6.2, AGAP3, COX5BP6, FKBP10, MINAR1, SBK3, PRDM15, ZMIZ2, PRKCA, RNF112, SAMD10, TLE6, CRYBB3, C3,
PPP1R3C, MAGEA8, CNNM3, TAS2R5, EVPLL, ARHGEF2, NXPE2, CYP2W1, CBS, ARAF, PLIN2, INTS4P2, PAQR5, AC013268.3, BTBD2, ITSN1, KIAA0319, ASPDH, ANKS1A, FAM131C, PLOD1, HOXC11, CAMSAP3, AC018892.9, SLC29A1,
PLD3, REPIN1, RBM33, PNPLA7, OCRL, MAP3K10, EFNA3, RP11-5P18.10, ABHD6, UNC119, RP4-730K3.3, ULK1, SEC14L4, UBE2O, GRAMD1B, RBP5, LY6K, AC068134.10, SNORC, SEPTIN6, OTUD5, ITGA5, CDH12P2, PHETA1, HOXD9

Transcription factor: PHF21A (PHD finger protein 21A)
